# D-lactate dehydrogenase (FAD) activity

Organism: Homo sapiens
Source: Gene Ontology annotations
Aspect: molecular function
Evidence codes: EXP inferred from experiment; IEA electronic annotation; ISS sequence or structural similarity

Catalysis of the reaction: (R)-lactate + FAD + H+ = FADH2 + pyruvate.

Genes annotated directly (1):
- LDHD (lactate dehydrogenase D): enables, EXP PMID:30931947; EXP PMID:38373542; ISS; IEA

Identifier: GO:0140170
Parent terms: is a D-lactate dehydrogenase activity
